# severe COVID-19

Organism: Caenorhabditis elegans
Source: Alliance of Genome Resources disease annotations
Evidence codes: IEA electronic annotation

A COVID-19 that is characterized by any of (1) Oxygen saturation < 90% on room air, (2) Respiratory rate > 30 breaths/min in adults and children > 5 years old, ≥ 60 breaths/min in children < 2 months old, ≥ 50 in children 2–11 months old, and ≥ 40 in children 1–5 years old, or (3) signs of severe respiratory distress (accessory muscle use, inability to complete full sentences, and, in children, very severe chest wall indrawing, grunting, central cyanosis, or presence of any other general danger signs.

Associated genes (4):
- daf-12 (Nuclear hormone receptor HR3;Nuclear hormone receptor family member daf-12): implicated via orthology, IEA based on VDR (Hsa)
- glb-14 (Globin domain-containing protein): implicated via orthology, IEA based on HBB (Hsa)
- glb-34 (Globin domain-containing protein): implicated via orthology, IEA based on HBB (Hsa)
- nhr-48 (Nuclear hormone receptor family member nhr-48;Nuclear receptor domain-containing protein): implicated via orthology, IEA based on VDR (Hsa)

Identifier: DOID:0081013
Synonyms: severe COVID19; severe SARS-CoV-2 infection
Parent terms: is a COVID-19
